Organism: Mus musculus
Source: miEAA, NPInter precursor

microRNAs (4):
mmu-mir-125b-1 mmu-mir-125a mmu-mir-214 mmu-mir-222

microRNA set: Son
